# Abnormal trapezium morphology

Organism: Homo sapiens
Source: Human Phenotype Ontology gene annotations

An anomaly of the trapezium, which is the carpal bone located at the base of the thumb.

Genes with this phenotype in their diseases (2):
- LMBR1 (limb development membrane protein 1): Isolated radial hemimelia (ORPHA:93321, very frequent)
- SHH (sonic hedgehog signaling molecule): Isolated radial hemimelia (ORPHA:93321, very frequent)

Identifier: HP:0004252
Parent terms: is a Abnormal carpal morphology
